Compound: L-aspartic acid
Species: Homo sapiens
Database: DSigDB
Evidence: text mining of abstracts

Genes named with it (173):
- PLXNA3: PMID 24598654, 22474184, 23131288, 20639204, 22647518, 23621244
- GFAP: PMID 24858134, 20143158, 22374709, 20484951, 22647260, 23335267
- LNPEP: PMID 20144272, 23942062, 23733110, 20201958, 21329514, 24598890
- DDR2: PMID 21524945, 22967741, 23041126, 22946750, 22888002, 24187136
- VEGFA: PMID 22665973, 20335639, 21693781, 21887377, 23007467, 22288304
- TACR2: PMID 22892890, 24044607, 21826518, 23053913, 21888914
- PI3: PMID 23722953, 20557293, 20936783, 22900503, 22900503, 20117814
- MTOR: PMID 22652809, 22483750, 22043449, 24471076, 21856347, 20490689
- REEP5: PMID 21677133, 20870768, 24297925, 21763270, 24352500, 24352500
- ALB: PMID 20653357, 23542417, 21445111, 23819517, 23819517, 21799190
- DDO: PMID 21163862, 20031274, 20976510, 20564565, 20564564, 21956578
- HLA-DRB5: PMID 23543758, 22412986, 21310790, 20392871, 24767309
- CD4: PMID 24676476, 22291196, 21330904, 24465011, 23799515, 23095314
- APRT: PMID 25026542, 22081394, 24565675, 20869286, 22035583, 20639576
- ATP4A: PMID 23619282, 22443335, 24576681, 21620795, 23313943, 22033510
- AKR1B1 (aldo-keto reductase family 1 member B): PMID 23153651, 21562641, 24439162, 21681259, 23113206, 24931816
- BDNF-AS: PMID 21448920, 21161184, 23135810, 23135810, 20953700, 21509595
- LAT2: PMID 23804198, 21593199, 21774685, 20661720, 24960174
- ATP8A2: PMID 23798684, 21079777, 24898692, 23867605, 22090481, 25030449
- GRM2: PMID 24673938, 20532181, 23197707, 21820454, 24324269
- KRIT1: PMID 20146554, 20858431, 21482808, 20140889, 22032417, 23947766
- PCNA: PMID 23339867, 23339867, 24804559, 22952233, 23932610, 24022486
- ACHE: PMID 21764274, 22901043, 23831689, 21695469, 20026515
- CASP7: PMID 23069582, 20159985, 20225841, 20042496, 21157428
- XDH: PMID 21466858, 24796210, 22288304, 24570112, 22889891
- SOD1 (superoxide dismutase 1): PMID 20564564, 22634363, 22634363, 20593478, 19804473, 24923293
- APP: PMID 22071305, 20043696, 20620068, 20097169, 20097169, 20097169
- PGP: PMID 20171188, 20346911, 24989278, 23742096, 24068329
- GRIN2B: PMID 23535396, 20938337, 21820454, 23559014, 21946266
- CD8A: PMID 24676476, 21589903, 23532923, 19653860, 21718959, 22019703
- PPARG: PMID 20845493, 22152320, 21693781, 24158109, 24565675
- CBL (Cbl proto-oncogene): PMID 24068329, 24440556, 20813095, 24890166, 24155240, 24803924
- STAT3: PMID 20842630, 20842630, 20149460, 20149460, 24890166, 24890166
- ERVW-1: PMID 24465011, 22123988, 24920800, 24920800, 21917975, 20702624
- PDXP: PMID 22847150, 22847150, 21627105, 22750542, 24473062
- HK1: PMID 22095730, 23255614, 24265312, 19340598, 21712262
- INS: PMID 20423319, 23590408, 22194711, 21589903, 22739388, 21670269
- NPHS1: PMID 23239338, 23758054, 24041987, 23695273, 21728998, 24129262
- PC: PMID 20550580, 20097852, 20581175, 21941478, 21756956, 22244844
- SLC25A13: PMID 21424115, 21424115, 24586645, 22095253, 22710133
- WDTC1: PMID 21492454, 23231058, 22594284, 24159817, 23401251, 24745987
- CYP2C8: PMID 22876119, 23927370, 20596503, 20596503, 23159886, 23159886
- HPD: PMID 24033594, 20347986, 24722375, 22376274, 21484805, 24804559
- CYCS: PMID 24028142, 20712325, 21620795, 24292837, 24953828, 24583065
- HRAS: PMID 24138715, 24138715, 23849768, 23535601, 24867540
- YWHAG: PMID 23561547, 24438037, 21482822, 23213356, 22730657, 23754751
- PTEN: PMID 20025667, 21178481, 23695273, 20047332, 23615669
- CFB: PMID 24047021, 24655392, 24314009, 23435886, 23389339, 24948281
- AURKB: PMID 23032938, 21332708, 21332708, 23924325, 21976483, 19900592
- OPTN: PMID 24014026, 20564558, 21936773, 23797979, 23797979, 20661738
- PRRT2: PMID 24321511, 21769085, 24225947, 23909401, 20870721, 21310943
- KRT6B: PMID 20091176, 23974753, 20304467, 23604327, 23131288
- AZIN1: PMID 23134827, 22083562, 22182647, 22498698, 23038267, 21297425
- DHFR: PMID 23909401, 23099815, 24565675, 20869286, 21487017
- GCG: PMID 23229867, 21129326, 21129326, 22707151, 22972416, 22911492
- ITIH4: PMID 24920800, 24920818, 22959895, 20702624, 24758333
- CYREN: PMID 25072322, 19950122, 24082482, 24620975, 20083516, 21775085
- SLC1A6: PMID 20519505, 20218975, 21170079, 21170079, 23506861
- EGF: PMID 20171188, 22357621, 23754285, 21769085, 21769085, 20228838
- EGFR: PMID 21769085, 23334261, 20351256, 20351256, 23306923
- F3: PMID 24438112, 23639231, 23178443, 19887172, 22016685, 23959272
- CA3: PMID 20806406, 22363696, 22902771, 24252319, 22081320, 22184033
- HMOX1: PMID 19997981, 20117814, 23748761, 22008538, 22008538, 22022464
- F9: PMID 22229736, 22121695, 25004961, 22366545, 22384068, 23376080
- IL4: PMID 22209949, 19653860, 23595134, 21038650, 21038650, 24361035
- SHBG: PMID 21956578, 20108220, 21757409, 20550580, 24158577, 20564561
- SLC1A1: PMID 20812729, 21873219, 20709031, 22493292, 20424168, 21593199
- ASPA: PMID 22219087, 22611636, 21598311, 21625469, 21474353, 21474353
- PRDX2: PMID 20564556, 22239117, 20093056, 22359664, 21766339, 20411530
- RNASEH2A: PMID 19818398, 19818398, 23749999, 23749999, 24113186, 24113186
- TSC1 (TSC complex subunit 1): PMID 25089524, 24197116, 22461642, 20228838, 23140583, 24874604
- LDHA: PMID 23289188, 22752843, 24797305, 20430220, 21787704, 21094788
- CDK1: PMID 21900237, 20937827, 20702586, 20702586, 21059642
- SERPINA1: PMID 20552170, 21332942, 24373994, 22542772, 20450724
- CSF2: PMID 21622936, 20691657, 23879849, 21987241, 20478329, 24114256
- SLC1A3: PMID 24292058, 24901986, 22339645, 21766339, 22298379, 21873219
- DECR1: PMID 21105905, 22641041, 23795474, 22730426, 24334667, 21468714
- GAD1: PMID 24616376, 23038267, 24317434, 24239130, 22313674
- AGT: PMID 21787808, 21831995, 23888046, 23832942, 24707975, 23072183
- PHETA1: PMID 24610038, 20214648, 22309406, 20387014, 24847060, 24847060
- SLC7A1: PMID 19381779, 19900975, 22268147, 20397041, 24078942, 23533520
- RHOD (ras homolog family member D): PMID 23619282, 24044607, 23313943, 22779803, 24209850
- TPM3: PMID 24119191, 20122938, 21560118, 23642324, 22779803, 22779803
- PNPLA3: PMID 21430606, 21809352, 22152320, 22141340, 22141340, 24868532
- REG3A: PMID 22384802, 23404904, 20654742, 20133434, 22035583, 23488475
- PCK2: PMID 23443546, 21491491, 23436277, 24334667, 23250627
- ME3: PMID 20363268, 22513468, 21468714, 21684277, 19340598, 23532321
- GCK: PMID 23200386, 23786354, 19967419, 20385745, 22257264, 22261055
- POTEM: PMID 20363937, 20398676, 21976064, 21246320, 20140471
- REXO1L1P (REXO1 like 1, pseudogene): PMID 21787704, 21508074, 23831689, 22543172, 20448345, 22898065
- GYPE: PMID 22169899, 23279026, 23279026, 23279026, 23279026, 23113206
- GLI2: PMID 21317289, 22375954, 20637156, 21123452, 20561401
- NACC1: PMID 21114141, 23599387, 23248692, 21890636, 23988467
- TNF: PMID 25053052, 21627960, 21200096, 20228833, 19653860, 22934562
- KCNJ3: PMID 22876914, 21854356, 24802353, 22195037, 19820050, 24659632
- LYZ: PMID 19807675, 21828412, 22170466, 20560528, 24176005, 24192349
- CYP2B6: PMID 22771744, 23153651, 22036840, 22867538, 23073202, 23158950
- IGFBP1: PMID 21809352, 23113206, 23445819, 22563196, 23801371, 23801371
- ASRGL1: PMID 22356135, 22450783, 23099335, 24568909, 23689289, 23727426
- SLC25A1: PMID 19880594, 22667327, 20210358, 22906065, 24138583, 23953008
- ICAM1: PMID 23726040, 24342209, 20117814, 24908110, 24908110, 22022464
- SLC25A20: PMID 25072322, 24009556, 23461392, 21971915, 22363696, 24744863
- JUP: PMID 19842059, 23140024, 21112957, 22339645, 22488875, 21775659
- AQP4: PMID 23201922, 23616425, 23616425, 24343713, 24343713, 24700511
- RHO: PMID 22967741, 20853117, 20664079, 22450526, 24586415, 24789463
- TM9SF1: PMID 22404924, 21174522, 23592913, 23592913, 22843197, 21921990
- TAS2R62P: PMID 24898692, 21631606, 24887099, 23371294, 20445084, 21115843
- SLC1A2: PMID 20812729, 22339645, 21873219, 20709031, 24478345, 20143158
- HAMP: PMID 21689529, 19923210, 20870768, 21763270, 20184894, 23026080
- HLP (hyperkeratosis lenticularis perstans): PMID 22500483, 23498809, 20332334, 20596503, 24466094
- BCL2: PMID 22711503, 25031007, 20140889, 22103330, 24355313, 23335267
- ACP1 (acid phosphatase 1): PMID 23524133, 21118379, 20931536, 22888002, 23514039, 23052758
- TMBIM6: PMID 22128171, 22128171, 24904158, 23867001, 23867001
- SLC6A3: PMID 24709857, 20132478, 21714819, 23197707, 24753048, 21706417
- PTK2B: PMID 20117814, 19925457, 22817638, 22022464, 21856347, 23754751
- AFP: PMID 22814828, 21286340, 23860838, 20711614, 22288304, 25023357
- MUC7: PMID 20195663, 22755032, 23519409, 23273190, 21931217
- SCD (stearoyl-CoA desaturase): PMID 20118641, 23927406, 24423938, 22090438, 22307598
- EPHB2: PMID 20228838, 20564550, 23673010, 20471811, 21946266
- GSTK1: PMID 22730324, 24713287, 21508074, 22772591, 23852297
- PRSS3: PMID 21138252, 22576701, 20615993, 22975140, 20730136, 19875662
- TRAPPC9: PMID 23554110, 20171762, 24968180, 21953513, 20570449, 21858081
- BBS9: PMID 21137839, 20400946, 22063562, 24132719, 20206117, 23480374
- SLC17A5: PMID 22132177, 23221336, 21048299, 21048299, 21937808, 24211290
- NDUFA5: PMID 19908284, 20378971, 20363268, 23792099, 21402135, 23017600
- IL10: PMID 23282207, 22209949, 22209949, 23883139, 23886731, 23891961
- GJA1: PMID 22328292, 23376080, 23376080, 21228152, 21228152
- TUBE1: PMID 20589715, 24643681, 22631440, 22631440, 23628996, 23071314
- AATF: PMID 20181484, 20181484, 20522093, 22901043, 22214392, 21410033
- UBL4A: PMID 21684277, 20843149, 20883155, 21669162, 24868532, 21697638
- CASP9: PMID 23069582, 21953513, 20060974, 21157428, 23884672, 22185211
- TXN: PMID 22384068, 22085748, 24738963, 24738963, 24176005, 20973553
- DARS2: PMID 20876530, 19693787, 24776930, 21072045, 23609930, 23454362
- NDOR1: PMID 20039946, 23203762, 24709857, 23530508, 23530508, 24439162
- SLC43A2: PMID 24077180, 24134488, 24134488, 19755569, 19755569, 23393130
- TNPO1: PMID 25033405, 22542572, 24163323, 23116563, 23116563
- GLUD1: PMID 21428913, 22946750, 20739172, 23879525, 24818476, 22815472
- EMCN: PMID 21048299, 21098518, 24535426, 20660098, 21620373, 22334707
- POLD3: PMID 24600002, 21471315, 23121364, 23121364, 23121364, 21680523
- TP53: PMID 20307547, 20307547, 24928858, 20228833, 21586571, 23140583
- ACKR5: PMID 21463673, 20419141, 23900881, 22772591, 24611104, 23527895
- CSPG4: PMID 21608011, 21691713, 21691713, 20736955, 24679184, 18607376
- IL6: PMID 21683687, 22194711, 23916597, 23886731, 22934562, 22121808
- ISYNA1: PMID 20605417, 24839076, 22564261, 21718959, 20673702, 23263856
- CTSH: PMID 24816696, 23519666, 21854807, 24709083, 22232165, 21939771
- HSD17B6: PMID 21956739, 22359664, 20558746, 20400946, 24192352, 24831709
- IFNG: PMID 19655276, 19653860, 22550960, 19788892, 21038650, 21038650
- IRF6: PMID 23886731, 22195037, 22790029, 22939974, 23036094, 24565675
- KRT10: PMID 21936773, 21544851, 24363090, 23673010, 21332381, 20699359
- CASP3: PMID 20564564, 22766714, 21343914, 22934360, 22496955, 22496955
- CYGB: PMID 22232661, 24713504, 22876119, 23066854, 24466094, 23159886
- MAPK3: PMID 24439162, 24839076, 23552738, 20870721, 21119595
- ERBB2: PMID 24380762, 23011776, 22133027, 20410266, 24748755, 24368278
- VIPR1: PMID 22397678, 23868405, 23868405, 21038650, 21038650
- MTG1: PMID 20210358, 21388142, 24138583, 24454571, 23334348, 24745987
- AWAT2 (acyl-CoA wax alcohol acyltransferase 2): PMID 22728886, 23240581, 19924428, 23591805, 20564559
- GGT2P: PMID 24438112, 21634219, 21637322, 20151095, 20214973, 22659058
- LEP (leptin): PMID 20482258, 21430606, 21809352, 24175857, 24868532
- MPO (myeloperoxidase): PMID 21844699, 22564261, 22934562, 22298415, 20196924, 20117814
- PDC: PMID 22917181, 21972133, 22096602, 21456056, 22184033
- EIF5: PMID 23368777, 21750984, 21750984, 20018887, 20018887
- HBB: PMID 19945419, 21417573, 24876990, 20430220, 22418069, 22408397
- MTR (5-methyltetrahydrofolate-homocysteine methyltransferase): PMID 21622936, 21660561, 23884299, 24078261, 24114885, 24348597
- ACOX2: PMID 20858431, 22479457, 22136066, 23248278, 23248278, 23831369
- NONO: PMID 22375954, 20140889, 23795474, 24434416, 21456056, 21099115
- GPX1: PMID 21667093, 19496975, 23533520, 22893526, 21508074, 23618076
- ATP1B1: PMID 22309504, 22309406, 24119191, 20858431, 21732366, 22312470
- ACP2: PMID 22798613, 24044607, 22778259, 20335639, 20335639
- JAK2: PMID 22960131, 22960131, 23782652, 23782652, 22730657
- PR@: PMID 24789167, 23256156, 23127690, 24205818, 24485003
- HSD11B1: PMID 20688656, 24381623, 22960895, 21063487, 22872754, 24381427
- DHRS9: PMID 21677133, 24631807, 23902829, 21809161, 21385839
- SLC25A16: PMID 23755567, 23454362, 21084296, 24328368, 21283704, 24453970
